Gene group: Brain expressed X-linked family (BEX)
Species: Homo sapiens
Database: HGNC gene groups
Description: References: PMID:15958283, PMID:18236150.
Identifier: HGNC group 1217

Members (5):
BEX2, BEX1, BEX3, BEX5, BEX4
